enteric smooth muscle cell differentiation
Canis lupus familiaris, Gene Ontology annotations

The process in which a relatively unspecialized cell acquires specialized features of a smooth muscle cell of the intestine.

Identifier: GO:0035645
Synonyms: intestinal smooth muscle cell differentiation
Parent terms: is a smooth muscle cell differentiation; part of digestive tract development
Aspect: biological process
Evidence codes: IEA electronic annotation

Genes annotated directly (1):
- EDNRB (endothelin receptor type B): involved in, IEA
